# PaaX iModulon

Organism: Acinetobacter baumannii AB5075
Source: iModulonDB, dataset precise139
Method: independent component analysis of an RNA expression compendium
Expression variance explained: 2.09%

Member genes:
- ABUW_1111: aldehyde dehydrogenase [Energy production and conversion]
- ABUW_1113: indole-3-pyruvate decarboxylase [Carbohydrate transport and metabolism]
- aroP3 (ABUW_1114): aromatic amino acid transport protein [Amino acid transport and metabolism]
- paaI1 (ABUW_2523): thioesterase domain protein [Secondary metabolites biosynthesis, transport, and catabolism]
- paaF (ABUW_2526): phenylacetate-CoA ligase [Coenzyme transport and metabolism]
- paaE (ABUW_2527): beta-ketoadipyl CoA thiolase [Lipid transport and metabolism]
- paaC (ABUW_2528): 3-hydroxyacyl-CoA dehydrogenase [Lipid transport and metabolism]
- paaB (ABUW_2529): enoyl-CoA hydratase [Lipid transport and metabolism]
- caiD (ABUW_2530): enoyl-coA hydratase [Lipid transport and metabolism]
- paaK (ABUW_2531): phenylacetate-CoA oxygenase/reductase, PaaK subunit [Energy production and conversion]
- paaJ (ABUW_2532): phenylacetate-CoA oxygenase, PaaJ subunit [Function unknown]
- paaI2 (ABUW_2533): phenylacetate-CoA oxygenase, PaaI subunit [Function unknown]
- paaH (ABUW_2534): phenylacetate-CoA oxygenase, PaaH subunit [Secondary metabolites biosynthesis, transport, and catabolism]
- paaG (ABUW_2535): phenylacetate-CoA oxygenase, PaaG subunit [Function unknown]
- paaN (ABUW_2536): phenylacetic acid degradation protein PaaN [Energy production and conversion]

Regulator: GacA
Function: Phenylacetic acid pathway genes [link]
Category: Virulence
Overlap with the known regulon: precision 67%, recall 48%
